GO term: CCAAT-binding factor complex
Species: Gallus gallus
Database: Gene Ontology annotations
Description: A heteromeric transcription factor complex that binds to the CCAAT-box upstream of promoters; functions as both an activator and a repressor, depending on its interacting cofactors. Typically trimeric consisting of NFYA, NFYB and NFYC subunits. In Saccharomyces, it activates the transcription of genes in response to growth in a nonfermentable carbon source and consists of four known subunits: HAP2, HAP3, HAP4 and HAP5.
Identifier: GO:0016602
Parent terms: is a RNA polymerase II transcription regulator complex
Aspect: cellular component
Evidence codes: IBA biological aspect of ancestor; IEA electronic annotation

Genes annotated directly (2):
- NFYA (nuclear transcription factor Y subunit alpha): part of, IEA; IBA
- NFYB (nuclear transcription factor Y subunit beta): part of, IEA; IBA
